L-kynurenine transmembrane transporter activity (GO:0140926)
Mus musculus, miEAA, GO Annotations indirect mature

microRNAs (25):
- mmu-miR-124-3p
- mmu-miR-1264-3p
- mmu-miR-181a-5p
- mmu-miR-297b-3p
- mmu-miR-301b-3p
- mmu-miR-30e-5p
- mmu-miR-329-3p
- mmu-miR-340-5p
- mmu-miR-342-3p
- mmu-miR-344d-3p
- mmu-miR-344e-3p
- mmu-miR-362-3p
- mmu-miR-377-3p
- mmu-miR-410-3p
- mmu-miR-425-5p
- mmu-miR-466a-3p
- mmu-miR-466d-3p
- mmu-miR-466e-3p
- mmu-miR-466i-3p
- mmu-miR-466l-3p
- mmu-miR-466n-3p
- mmu-miR-467g
- mmu-miR-511-3p
- mmu-miR-669m-3p
- mmu-miR-760-5p
